TG(20:1(11Z)/22:2(13Z,16Z)/22:4(7Z,10Z,13Z,16Z))
Homo sapiens, Harmonizome dataset HMDB Metabolites of Enzymes

Link: http://www.hmdb.ca/metabolites/HMDB50690
Set type: metabolite
Association: protein-metabolite associations by manual literature curation
Measurement: association by literature curation

Genes (34):
APOA1, APOA4, APOA5, APOB, APOC3, APOE, CD36, CEL, CES1, CETP, CPT1A, CPT1B, CPT2, DGAT1, DGAT2, LIPA, LIPC, LIPE, LIPF, LIPG, LPL, MGLL, MOGAT1, MOGAT2, MOGAT3,
MTTP, P4HB, PLB1, PNLIP, PNLIPRP1, PNLIPRP2, PNPLA3, PNPLA4, SLC27A1
